Disease: Finnish type amyloidosis
Species: Drosophila melanogaster
Database: Alliance of Genome Resources disease annotations
Description: An amyloidosis that is characterized by abnormal deposits of amyloid protein that mainly affect the eyes, nerves and skin and has material basis in mutations in the gelsolin gene (GSN), and has symptom corneal lattice dystrophy, has symptom bilateral facial paralysis, has symptom cutis laxa.
Identifier: DOID:0050637
Synonyms: AGel amyloidosis; amyloid cranial neuropathy with lattice corneal dystrophy; amyloidosis 5; amyloidosis due to mutant gelsolin; amyloidosis V; cerebral amyloid angiopathy, GSN-related
Parent terms: is a primary cutaneous amyloidosis; is a lattice corneal dystrophy
Evidence codes: IEA electronic annotation

Associated genes (2):
- Gel (Gelsolin): implicated via orthology, IEA based on GSN (Hsa)
- qua (quail): implicated via orthology, IEA based on GSN (Hsa)
